Compounds and their targets, Probes & Drugs
Organism: Homo sapiens

cobalt protoporphyrin IX: NR1D2 (antagonist; biochemical pActivity 5.59)
INOTODIOL: NR1H2 (agonist)
rovazolac: NR1H2 (agonist; biochemical pActivity 6.0); NR1H3 (agonist; drug target)
PD015544: NR1H2 (agonist; biochemical pActivity 6.28; cellular pActivity 6.59); NR1H3 (agonist; biochemical pActivity 5.95; cellular pActivity 6.62)
GSK9772: NR1H2 (agonist; biochemical pActivity 7.52); NR1I2 (biochemical pActivity 6.6); NR1H3 (biochemical pActivity 6.14)
compound 17l [PMID: 26288691]: NR1H2 (antagonist; biochemical pActivity 5.74; cellular pActivity 5.37); NR1H3 (cellular pActivity 5.82)
GSK2033: NR1H2 (antagonist; biochemical pActivity 7.5; cellular pActivity 7.4); NR1H3 (antagonist; biochemical pActivity 7.0; cellular pActivity 7.0)
AP24592: NR1H2 (biochemical pActivity 4.0)
PD217012: NR1H2 (biochemical pActivity 4.21); BAX (biochemical pActivity 4.43); LTA4H (biochemical pActivity 4.96)
LXRβ ligand 1: NR1H2 (biochemical pActivity 4.39)
PD119359: NR1H2 (biochemical pActivity 5.52; cellular pActivity 4.42); NR1H3 (biochemical pActivity 5.82; cellular pActivity 4.09)
US9073931, E3: NR1H2 (biochemical pActivity 5.94)
PAXILLINE: NR1H2 (biochemical pActivity 5.96); NR1H3 (agonist; biochemical pActivity 5.4); KCNMA1 (blocker; biochemical pActivity 8.72)
PD081711: NR1H2 (biochemical pActivity 6.05); NR1H3 (biochemical pActivity 7.36)
PD083851: NR1H2 (biochemical pActivity 6.33); NR1H3 (biochemical pActivity 7.62)
PD081987: NR1H2 (biochemical pActivity 6.36); NR1H3 (biochemical pActivity 7.89)
CHEMBL603956: NR1H2 (biochemical pActivity 6.52; cellular pActivity 5.78); NR1H3 (biochemical pActivity 8.0; cellular pActivity 6.27)
US9006244, E1: NR1H2 (biochemical pActivity 6.59); NR1H3 (biochemical pActivity 5.75)
US9073931, E2: NR1H2 (biochemical pActivity 6.75); NR1H3 (biochemical pActivity 5.8)
BDBM50177019: NR1H2 (biochemical pActivity 6.8; cellular pActivity 6.3); NR1H3 (biochemical pActivity 5.97; cellular pActivity 5.76)
PD084123: NR1H2 (biochemical pActivity 6.92; cellular pActivity 6.19); NR1H3 (biochemical pActivity 8.15; cellular pActivity 6.79)
PD084196: NR1H2 (biochemical pActivity 7.0); NR1H3 (biochemical pActivity 8.14)
PD082249: NR1H2 (biochemical pActivity 7.0); NR1H3 (biochemical pActivity 8.29)
PD082590: NR1H2 (biochemical pActivity 7.09)
WYE 672: NR1H2 (biochemical pActivity 7.28; cellular pActivity 6.0)
PD082955: NR1H2 (biochemical pActivity 7.35); NR1H3 (biochemical pActivity 6.11)
GW3965-PEG5-VH032: NR1H2 (biochemical pActivity 7.51); VHL (biochemical pActivity 7.51)
PD129078: NR1H2 (biochemical pActivity 7.6); NR1H3 (biochemical pActivity 6.78)
PD080875: NR1H2 (biochemical pActivity 7.66); NR1H3 (biochemical pActivity 8.77)
Abequolixron: NR1H2 (biochemical pActivity 7.6; cellular pActivity 5.54); NR1H3 (biochemical pActivity 7.13; cellular pActivity 5.48)
PD085380: NR1H2 (biochemical pActivity 7.8); NR1H3 (biochemical pActivity 9.0)
PD187154: NR1H2 (cellular pActivity 5.46); NR1H3 (cellular pActivity 5.62)
PD128422: NR1H2 (cellular pActivity 5.93); NR1H3 (cellular pActivity 5.96)
E17110: NR1H2 (cellular pActivity 6.14)
PD209853: NR1H2 (cellular pActivity 6.52); NR1H3 (cellular pActivity 6.09)
SR9243: NR1H2 (inverse agonist); NR1H3 (inverse agonist)
SR9238: NR1H2 (inverse agonist; biochemical pActivity 6.67; cellular pActivity 7.18); NR1H3 (inverse agonist; biochemical pActivity 7.37; cellular pActivity 6.74)
IMB-808: NR1H2 (partial agonist; biochemical pActivity 6.28; cellular pActivity 6.28); AMPC (biochemical pActivity 4.05); NR1H3 (partial agonist; biochemical pActivity 6.82; cellular pActivity 6.82)
DESMOSTEROL: NR1H3 (agonist; biochemical pActivity 5.54); NR1H2 (agonist; biochemical pActivity 5.85); RORC (biochemical pActivity 7.21; cellular pActivity 7.1)
AZ876: NR1H3 (agonist; biochemical pActivity 8.15; cellular pActivity 8.52); NR1H2 (agonist; biochemical pActivity 7.96)
